Relations of Homo sapiens ARHGAP21 in curated interaction databases, through Pathway Commons

ARHGAP21 interacts with ACTB (IntAct/BioGRID) [PMID 26496610, 34079125]; AFDN (BioGRID) [PMID 34079125]; AHNAK (IntAct/BioGRID) [PMID 32203420]; ANK3 (BioGRID) [PMID 34079125]; ANKFY1 (BioGRID) [PMID 34079125]; ANLN (IntAct/BioGRID) [PMID 26496610, 31586073]; ANXA2 (IntAct/BioGRID) [PMID 32203420]; APC (IntAct/BioGRID) [PMID 26496610]; ARF1 (IntAct/HPRD) [PMID 15793564, 17347647]; ARF3 (BioGRID) [PMID 35844135]; ARF5 (BioGRID) [PMID 35844135]; ARF6 (BioGRID) [PMID 35844135]; ARRB2 (IntAct/BioGRID) [PMID 17620599]; ATP5IF1 (BioGRID) [PMID 32203420]; AXIN1 (IntAct/BioGRID) [PMID 26496610]; BAG2 (BioGRID) [PMID 33961781]; BRCA1 (BioGRID) [PMID 34591612]; BTBD8 (IntAct/BioGRID) [PMID 32203420]; C11orf52 (BioGRID) [PMID 34079125]; CALM1 (BioGRID) [PMID 33961781, 35271311]; CALM2 (BioGRID) [PMID 33961781, 35271311]; CALM3 (BioGRID) [PMID 33961781, 35271311]; CALML3 (BioGRID) [PMID 33961781]; CAPZA2 (IntAct/BioGRID) [PMID 26496610]; CAV1 (BioGRID) [PMID 34079125].
ARHGAP21 interacts with CAVIN1 (IntAct/BioGRID) [PMID 32203420]; CCNT1 (BioGRID) [PMID 32203420]; CDC42 (BioGRID) [PMID 31871319]; CDH1 (IntAct/BioGRID) [PMID 25468996, 34591612]; CDK16 (IntAct/BioGRID) [PMID 32203420]; CEP120 (IntAct/BioGRID) [PMID 26638075]; CEP128 (IntAct/BioGRID) [PMID 26638075]; CEP135 (IntAct/BioGRID) [PMID 26638075, 34079125]; CEP152 (IntAct/BioGRID) [PMID 26638075]; CFTR (IntAct) [PMID 36012204]; CHMP4B (BioGRID) [PMID 31586073]; CKAP4 (BioGRID) [PMID 32203420]; CLEC16A (BioGRID) [PMID 36538041]; CNTRL (IntAct/BioGRID) [PMID 26638075]; CSNK1D (BioGRID) [PMID 32203420]; CSNK1E (BioGRID) [PMID 32203420]; CTNNA1 (BIND/IntAct/BioGRID) [PMID 16184169, 32203420, 34079125]; CTNNB1 (IntAct/BioGRID) [PMID 17510365, 32203420, 34079125]; CTNND1 (IntAct/BioGRID) [PMID 32203420]; DBN1 (IntAct/BioGRID) [PMID 26496610]; DCTN1 (BioGRID) [PMID 34079125]; DDX42 (BioGRID) [PMID 32203420]; DIRAS3 (BioGRID) [PMID 34079125]; DYNLT1 (BioGRID) [PMID 26638075]; ECT2 (BioGRID) [PMID 31586073].
ARHGAP21 interacts with EEF1D (IntAct/BioGRID) [PMID 20195357]; EGLN3 (IntAct/BioGRID) [PMID 26972000]; ENTR1 (BioGRID) [PMID 29395067]; EZR (BioGRID) [PMID 34079125]; FBLN5 (BioGRID) [PMID 33961781]; FER (BioGRID) [PMID 36736316]; FIP1L1 (BioGRID) [PMID 32203420]; FLNA (IntAct/BioGRID) [PMID 26496610]; FLOT1 (BioGRID) [PMID 34079125]; GJA1 (BioGRID) [PMID 34079125]; GLDC (BioGRID) [PMID 34244482]; GSK3A (BioGRID) [PMID 36779422]; GSK3B (BioGRID) [PMID 36779422]; HDAC1 (BioGRID) [PMID 34709266]; HMGA2 (BioGRID) [PMID 32203420]; HMGN1 (BioGRID) [PMID 32203420]; HRAS (BioGRID) [PMID 30639242]; HSCB (IntAct/BioGRID) [PMID 28380382]; IQGAP1 (IntAct/BioGRID) [PMID 26496610]; KCNK3 (IntAct) [PMID 36012204]; KDM1A (BioGRID) [PMID 34709266]; KIF23 (BioGRID) [PMID 31586073]; KRAS (BioGRID) [PMID 30639242, 34079125]; KRT8 (BioGRID) [PMID 34079125]; LAMP1 (BioGRID) [PMID 34079125].
ARHGAP21 interacts with LANCL1 (BioGRID) [PMID 32203420]; LCK (BioGRID) [PMID 34079125]; LGALS3BP (BioGRID) [PMID 32203420]; LIMA1 (IntAct/BioGRID) [PMID 26496610]; LMNB1 (BioGRID) [PMID 35271311]; LYN (BioGRID) [PMID 34079125]; MAP4K4 (BioGRID) [PMID 35271311]; MAPRE1 (BioGRID) [PMID 34079125]; MAPRE3 (BioGRID) [PMID 34079125]; MAPT (IntAct) [PMID 35063084]; MAT2A (BioGRID) [PMID 32203420]; MAT2B (IntAct/BioGRID) [PMID 32203420]; MSN (BioGRID) [PMID 32203420]; MYH9 (IntAct/BioGRID) [PMID 26496610]; MYO18A (IntAct/BioGRID) [PMID 26496610]; MYO19 (IntAct/BioGRID) [PMID 26496610]; MYO1C (IntAct/BioGRID) [PMID 26496610]; MYO1E (BioGRID) [PMID 35271311]; MYO5C (IntAct/BioGRID) [PMID 26496610]; NAA40 (BioGRID) [PMID 33916271]; NCK1 (BioGRID) [PMID 35271311]; NECAP1 (BioGRID) [PMID 35271311]; NIN (BioGRID) [PMID 28718761]; NINL (IntAct/BioGRID) [PMID 26638075, 28718761]; NSRP1 (BioGRID) [PMID 32203420].
ARHGAP21 interacts with OCLN (BioGRID) [PMID 34079125]; ODF2 (IntAct/BioGRID) [PMID 26638075]; PABPN1 (BioGRID) [PMID 32203420]; PARD3 (BioGRID) [PMID 34079125]; PCNT (IntAct) [PMID 35914814]; PDIA4 (IntAct/BioGRID) [PMID 32203420]; PFN1 (BioGRID) [PMID 34079125]; PHF21A (BioGRID) [PMID 34709266]; PHF6 (BioGRID) [PMID 32203420]; PKHD1 (BioGRID) [PMID 34079125]; PKP4 (IntAct/BioGRID) [PMID 32203420]; PLG (BioGRID) [PMID 32203420]; PNMA2 (BioGRID) [PMID 33961781]; PPIL4 (BioGRID) [PMID 32203420]; PPP1CB (IntAct/BioGRID) [PMID 26496610]; PPP1CC (BioGRID) [PMID 30344098]; PPP1R10 (IntAct/BioGRID) [PMID 32203420]; PRPH (BioGRID) [PMID 34079125]; PRR36 (IntAct/BioGRID) [PMID 32203420, 35271311]; PSPC1 (BioGRID) [PMID 32203420]; PTK2B (HPRD) [PMID 11238453]; RAB2A (BioGRID) [PMID 34079125]; RAB35 (BioGRID) [PMID 34079125]; RAC1 (BioGRID) [PMID 31871319]; RAC2 (BioGRID) [PMID 31871319].
ARHGAP21 interacts with RAC3 (BioGRID) [PMID 31871319]; RCOR1 (BioGRID) [PMID 34709266]; RHOA (BIND/BioGRID/HPRD) [PMID 15793564, 31871319, 32203420]; RHOB (BioGRID) [PMID 31871319, 34079125]; RHOD (BioGRID) [PMID 31871319]; RHOF (BioGRID) [PMID 31871319]; RHOG (BioGRID) [PMID 31871319]; RHOJ (BioGRID) [PMID 31871319]; RHOQ (BioGRID) [PMID 31871319]; RND3 (BioGRID) [PMID 31871319]; RNF43 (BioGRID) [PMID 34702444]; S100A2 (BioGRID) [PMID 33961781]; S100A9 (BioGRID) [PMID 32203420]; S100B (BioGRID) [PMID 33961781]; S100P (BioGRID) [PMID 33961781]; SAPCD1 (IntAct/BioGRID) [PMID 26186194, 28514442, 33961781]; SFN (IntAct/BioGRID) [PMID 15778465, 36931259]; SLC25A12 (BioGRID) [PMID 32203420]; SNCA (BioGRID) [PMID 36634849]; SOX2 (BioGRID) [PMID 34732716]; SP1 (IntAct/BioGRID) [PMID 20195357]; SPICE1 (IntAct/BioGRID) [PMID 26638075]; STX6 (BioGRID) [PMID 34079125]; STX7 (BioGRID) [PMID 34079125]; SYNE3 (BioGRID) [PMID 34079125].
ARHGAP21 interacts with SYNPO (IntAct/BioGRID) [PMID 26496610]; TCTE1 (IntAct) [PMID 26638075]; TGOLN2 (BioGRID) [PMID 35696571]; TJP2 (BioGRID) [PMID 34079125]; TMOD1 (BioGRID) [PMID 34079125]; TNIP2 (BioGRID) [PMID 27609421]; TOP3B (BioGRID) [PMID 35748872]; TRIM36 (BioGRID) [PMID 34079125]; TULP3 (IntAct/BioGRID) [PMID 23414517]; VASP (BioGRID) [PMID 34079125]; VIRMA (BioGRID) [PMID 29507755]; VPS26C (IntAct) [PMID 35914814]; XPO1 (BioGRID) [PMID 26673895]; YWHAB (IntAct/BioGRID) [PMID 28514442, 33961781, 35271311, 36931259]; YWHAE (IntAct/BioGRID) [PMID 35271311, 36931259]; YWHAG (IntAct/BioGRID) [PMID 28514442, 33961781, 35271311, 36931259]; YWHAH (IntAct/BioGRID) [PMID 28514442, 33961781, 35271311, 36931259]; YWHAQ (IntAct/BioGRID) [PMID 28514442, 33961781, 35271311, 36931259]; YWHAZ (IntAct/BioGRID) [PMID 15161933, 28514442, 33961781, 35271311, 36931259]; ZFPL1 (BioGRID) [PMID 34079125]; ZNF177 (BioGRID) [PMID 25416956]; ZRANB1 (BioGRID) [PMID 35944360]; ZYX (BioGRID) [PMID 34079125].